Gene list: TG(22:1(13Z)/18:3(9Z,12Z,15Z)/18:3(6Z,9Z,12Z))
Species: Homo sapiens
Database: Harmonizome dataset HMDB Metabolites of Enzymes
Link: http://www.hmdb.ca/metabolites/HMDB51802
Set type: metabolite
Association: protein-metabolite associations by manual literature curation
Measurement: association by literature curation

Genes (34):
- APOA1 (apolipoprotein A1)
- APOA4 (apolipoprotein A4)
- APOA5 (apolipoprotein A5)
- APOB (apolipoprotein B)
- APOC3 (apolipoprotein C3)
- APOE (apolipoprotein E)
- CD36 (CD36 molecule (CD36 blood group))
- CEL (carboxyl ester lipase)
- CES1 (carboxylesterase 1)
- CETP (cholesteryl ester transfer protein)
- CPT1A (carnitine palmitoyltransferase 1A)
- CPT1B (carnitine palmitoyltransferase 1B)
- CPT2 (carnitine palmitoyltransferase 2)
- DGAT1 (diacylglycerol O-acyltransferase 1)
- DGAT2 (diacylglycerol O-acyltransferase 2)
- LIPA (lipase A, lysosomal acid type)
- LIPC (lipase C, hepatic type)
- LIPE (lipase E, hormone sensitive type)
- LIPF (lipase F, gastric type)
- LIPG (lipase G, endothelial type)
- LPL (lipoprotein lipase)
- MGLL (monoglyceride lipase)
- MOGAT1 (monoacylglycerol O-acyltransferase 1)
- MOGAT2 (monoacylglycerol O-acyltransferase 2)
- MOGAT3 (monoacylglycerol O-acyltransferase 3)
- MTTP (microsomal triglyceride transfer protein)
- P4HB (prolyl 4-hydroxylase subunit beta)
- PLB1 (phospholipase B1)
- PNLIP (pancreatic lipase)
- PNLIPRP1 (pancreatic lipase related protein 1)
- PNLIPRP2 (pancreatic lipase related protein 2 (gene/pseudogene))
- PNPLA3 (patatin like domain 3, 1-acylglycerol-3-phosphate O-acyltransferase)
- PNPLA4 (patatin like domain 4, phospholipase and triacylglycerol lipase)
- SLC27A1 (solute carrier family 27 member 1)
